D-serine ammonia-lyase activity
Drosophila melanogaster, Gene Ontology annotations

Catalysis of the reaction: D-serine = pyruvate + NH4+.

Identifier: GO:0008721
Parent terms: is a ammonia-lyase activity
Aspect: molecular function
Evidence codes: ISS sequence or structural similarity

Genes annotated directly (1):
- Srr (Serine racemase): enables, ISS
